GO term: phosphotransferase activity, nitrogenous group as acceptor
Species: Gallus gallus
Database: Gene Ontology annotations
Description: Catalysis of the transfer of a phosphorus-containing group from one compound (donor) to a nitrogenous group (acceptor).
Identifier: GO:0016775
Parent terms: is a transferase activity, transferring phosphorus-containing groups
Child terms with annotated genes: creatine kinase activity (4)
Aspect: molecular function
Evidence codes: IEA electronic annotation

Genes annotated directly: enables, IEA (4):
- LOC107051134 (creatine kinase M-type-like)
- CKMT2 (creatine kinase, mitochondrial 2)
- CKB (creatine kinase B)
- CKMT1B (creatine kinase, mitochondrial 1B)
